Organism: Homo sapiens
Source: Rat Genome Database disease ontology annotations
Evidence codes: IAGP association of genotype and phenotype

Genes annotated directly (4):
- CAMK2B (calcium/calmodulin dependent protein kinase II beta): IAGP from ClinVar PMID:25741868
- CHAMP1 (chromosome alignment maintaining phosphoprotein 1): IAGP from ClinVar; IAGP from OMIM; IAGP from ClinVar PMID:23020937; 3 more
- KMT2E (lysine methyltransferase 2E (inactive)): IAGP from ClinVar PMID:25741868
- SRC (SRC proto-oncogene, non-receptor tyrosine kinase): IAGP from ClinVar PMID:25741868

Disease: neurodevelopmental disorder with hypotonia, impaired language, and dysmorphic features
An autosomal dominant intellectual developmental disorder characterized by global developmental delay, intellectual disability, severe speech impairment, hypotonia, distinctive craniofacial features, and variable multisystem involvement that has material basis in de novo heterozygous mutation in the CHAMP1 gene on chromosome 13q34.
Identifier: DOID:0070070
Synonyms: autosomal dominant intellectual developmental disorder 40; autosomal dominant mental retardation 40; autosomal dominant non-syndromic intellectual disability 40; CHAMP1 disorder; CHAMP1-related neurodevelopmental disorder; INTELLECTUAL DISABILITY, AUTOSOMAL DOMINANT 40
Parent terms: is a autosomal dominant intellectual developmental disorder
